# Piwil2

Organism: Mus musculus
Source: miEAA, miRTarBase mature

microRNAs (14):
mmu-miR-466p-3p, mmu-miR-466o-3p, mmu-miR-466m-3p, mmu-miR-297b-3p, mmu-miR-467g, mmu-miR-466c-3p, mmu-miR-17-5p, mmu-miR-466a-3p, mmu-miR-466e-3p, mmu-miR-1b-5p, mmu-miR-466d-3p, mmu-miR-466f-3p, mmu-miR-466l-3p, mmu-miR-466b-3p
